epidermis development
Bos taurus, Gene Ontology annotations

The process whose specific outcome is the progression of the epidermis over time, from its formation to the mature structure. The epidermis is the outer epithelial layer of an animal, it may be a single layer that produces an extracellular material (e.g. the cuticle of arthropods) or a complex stratified squamous epithelium, as in the case of many vertebrate species.

Identifier: GO:0008544
Parent terms: is a tissue development; is a animal gross anatomical part developmental process
Child terms with annotated genes: epidermal cell differentiation (71); epidermis morphogenesis (8); skin epidermis development (34)
Aspect: biological process
Evidence codes: IBA biological aspect of ancestor; IEA electronic annotation; ISS sequence or structural similarity

Genes annotated directly (6):
- SVEP1 (sushi, von Willebrand factor type A, EGF and pentraxin domain containing 1): involved in, IBA; IEA
- YBX1 (Y-box binding protein 1): involved in, ISS
- MANSC4 (MANSC domain containing 4): involved in, IBA
- ATP2C1 (ATPase secretory pathway Ca2+ transporting 1): involved in, ISS
- PPP3CA (protein phosphatase 3 catalytic subunit alpha): involved in, ISS
- ZNF750 (zinc finger protein 750): involved in, ISS; IBA; IEA

Genes annotated directly: involved in, IEA (15):
A0A3Q1LY38, A0A3Q1M4E2, A0A3Q1NAN0, ACER1, ALDH3A2, CERS3, EDAR, GRHL1, GRHL2, HDAC3, KLF4, LCE1B, LCE3C, LOC104971496, SCEL

Further genes annotated to more specific terms (91):
ERCC2, MYO6, IL18, ST14, ERCC3, KRT25, KRT83, WHRN, MED1, DSC1, LOC787600, CLIC4, ABCA12, FA2H, KRT79, SLC39A7, KRT74, KRT86, KRT14, KRT2, PLS1, SLC44A4, KRT28, ALOX12, MYO3B,
SFN, WNT5A, ANXA1, HDAC1, TGM1, PAFAH1B1, SOD1, KRT73, KRT3, DLL1, KRT72, TGFB2, KRT80, GATA6, IL17A, CLDN4, WNT10A, KRT5, TMEM132E, TMEM79, A0AAA9THS2, CLDN1, USH2A, OVOL1, LOC507184,
LSR, SLC4A7, KRT1, NFKBIZ, ALOX12B, POU2F3, KCNQ1, CASP3, ALX4, KRT7, ASAH1, KRT27, SPINK5, KRT81, ALOXE3, KRT84, APCDD1, CYSRT1, KDF1, TGM3, TP63, KRT75, KRT78, KRT10, RHBDF2,
KCNMA1, KRT71, LOC618359, SLC39A2, PNPLA1, LOC100336907, TPRN, WNT16, KRT17, JAG1, DSP, DSG1, CSTA, GRXCR1, INHBA, KRT77
